# pseudophosphatase activity

Organism: Macaca mulatta
Source: Gene Ontology annotations
Aspect: molecular function
Evidence codes: IBA biological aspect of ancestor; IEA electronic annotation

Maintains the phosphorylation state of certain molecules by associating with them and preventing them from associating with active phosphatases, and thus inhibiting the enzyme activity without interacting with the enzyme. Often pertains to proteins belonging to dual-specificity phosphatase family but lacking critical active site residues.

Genes annotated directly (2):
- STYXL1 (serine/threonine/tyrosine interacting like 1): enables, IEA; IBA
- STYX (serine/threonine/tyrosine interacting protein): enables, IEA

Identifier: GO:0001691
Parent terms: is a phosphatase inhibitor activity
